Disease: Charcot-Marie-Tooth disease axonal type 2CC
Species: Rattus norvegicus
Database: Alliance of Genome Resources disease annotations
Description: A Charcot-Marie-Tooth disease type 2 that has material basis in heterozygous mutation in the NEFH gene on chromosome 22q12.
Identifier: DOID:0110180
Synonyms: Charcot-Marie-Tooth neuropathy, type 2CC; CMT2CC
Parent terms: is a Charcot-Marie-Tooth disease type 2; is a autosomal dominant disease
Evidence codes: IEA electronic annotation

Associated genes (1):
- Nefh (neurofilament heavy chain): implicated via orthology, IEA based on NEFH (Hsa)
